PMC7010798 F7
Homo sapiens, Enrichr library PFOCR Pathways 2023

Study: PMC7010798
Set type: genes read from a pathway figure of a published paper
Resource: https://pfocr.wikipathways.org/

Genes (16):
- PPARG (peroxisome proliferator activated receptor gamma)
- RUNX1 (RUNX family transcription factor 1)
- SFRP5 (secreted frizzled related protein 5)
- PTK2 (protein tyrosine kinase 2)
- DKK1 (dickkopf Wnt signaling pathway inhibitor 1)
- TNF (tumor necrosis factor)
- JUN (Jun proto-oncogene, AP-1 transcription factor subunit)
- LRP5 (LDL receptor related protein 5)
- WNT9B (Wnt family member 9B)
- WNT3A (Wnt family member 3A)
- CDC42 (cell division cycle 42)
- RUNX3 (RUNX family transcription factor 3)
- NLK (nemo like kinase)
- PTK7 (protein tyrosine kinase 7 (inactive))
- ATF2 (activating transcription factor 2)
- SFRP1 (secreted frizzled related protein 1)
